GO term: fructose-6-phosphate binding
Species: Gallus gallus
Database: Gene Ontology annotations
Description: Binding to fructose 6-phosphate.
Identifier: GO:0070095
Synonyms: fructose 6-phosphate binding
Parent terms: is a anion binding; is a carbohydrate derivative binding
Aspect: molecular function
Evidence codes: IBA biological aspect of ancestor; IEA electronic annotation

Genes annotated directly (3):
- PFKL (phosphofructokinase, liver type): enables, IBA; IEA
- PFKM (phosphofructokinase, muscle): enables, IBA
- PFKP (phosphofructokinase, platelet): enables, IBA
